Organism: Homo sapiens
Source: ChEA3 tissue library, all tissues
Content: genes co-expressed with the factor in samples of this tissue

Co-expressed genes (300):
ICAM1 ZC3H12A PLAUR AMPD3 NFKB1 RNF19B TMBIM1 DRAM1 SPSB1 CREG1 SQOR TICAM1 TNIP1 SOCS3 PFKFB3 IER3 CCR5 BCL3 MMP19 CCRL2 CD68 USP12 TNFAIP2 PTGS2 NINJ1
SCPEP1 SRC IRAK2 FTL IL13RA1 SOD2 CTSZ SNX9 GPR84 FTH1 IL1RN MSC IFNGR2 LILRB4 CD274 SLAMF7 RAB7B IL1B TNF TRAF1 CEBPB SRXN1 LAMP1 CAST CYP1B1
SUSD6 CD44 CTSB S100A11 NFKB2 KMO EMILIN2 FOSL2 TNS3 SERPINB2 CXCL3 ZNFX1 PTPN1 TRIM25 MGAT1 CXCL16 GRN TOM1 FNDC3B SPHK1 EHD1 HEXB CTSA MOB3C GK
SLC15A3 ABCC1 TMEM127 CTSH SQSTM1 SIGLEC1 STOM LHFPL2 TGOLN2 NFKBIZ NEURL3 ANXA5 DUSP5 ARHGAP31 RELB B4GALT5 ATF3 ADORA2A TRIP10 FCGRT MAPKAPK2 NIPAL4 RNF144B TPP1 RIPK1
SDC4 ETS2 UBE2Z DHX58 C1QC SGMS2 CXCL8 LILRB2 FNIP2 CD4 CDKN1A SBNO2 LITAF CD163 CTSL IL10 ZDHHC5 SIRPA GM2A KHNYN GNS ATP13A3 ALCAM TIPARP ANXA11
PSAP ACOD1 N4BP1 NPL TRAM1 AHR METRNL IFIH1 COXFA4L3 PXDC1 OSGIN1 SGPP2 LACTB GADD45B LAP3 CHMP4B LGMN ADAM9 PPARD CD59 ACSL1 ETV3 PARP4 SERPINB8 AQP3
CPD GBP1 PIK3R5 GPNMB PIM3 RP11-443P15.2 B4GALT1 ZNRF2 TMEM51 PLEKHO2 INSIG1 CTSD DTX3L TBC1D8 IL27 STX11 CD40 LRP10 TJP2 NPC2 IL15RA TNFRSF1A MAN2B1 PI4K2B GPR137B
STAT3 OASL FATE1 TMED5 DUOXA2 ISY1-RAB43 FOLR2 PILRA PIK3AP1 TLR2 CCL2 SLC31A2 RGL1 TNFRSF1B CXCL2 FLVCR2 GPR132 GBP2 TBC1D2B RASL11A UNC93B1 PPIF APOL6 EPAS1 MAP2K3
RP11-468E2.1 ANO6 HCAR2 CH507-9B2.1 MMP14 PDCD1LG2 IL6 NR3C1 C3AR1 CSF1 ELF3 CASP4 MMP9 CD83 SAMSN1 RAB20 PARP14 RNASE1 ASAH1 CLCF1 DTX2 PICALM SLC43A2 STAT2 ARHGEF11
ELF4 CMPK2 STK40 NAMPT DUOXA1 TYMP MAFG VAMP3 SGMS1 LAMP2 TMEM123 MBD2 FUCA1 HNMT LYN SELENOP EFCAB14 MVP CASP5 PDGFB ADM UHMK1 CD9 IL1R1 CFB
ARHGAP18 CD86 FCER1G C1QA MYO1E SERPINA5 EMP1 ADGRE2 OSMR IFI30 SLC2A6 CDKN2B NFKBIE CLDN23 BCL2A1 FPR3 GRAMD1A NPC1 CCR1 PLEKHM2 MYOF CMKLR1 IL1A ABTB2 OLR1
LGALS3 PNRC1 ITM2B XXBAC-BPG116M5.17 ACP5 TBC1D2 GRINA ACSL4 PDCD6IP IGF2R SOCS1 CXCL17 CD63 SLC43A3 TNFSF10 STAB1 LGALS9 P2RX7 MYO9B AC013444.1 TLR4 SERPINB6 CAPG HMOX1 PML

Transcription factor: NFE2L2 (NFE2 like bZIP transcription factor 2)
